GO0006301 postreplication repair
Homo sapiens, miEAA, miRWalk GO mature

microRNAs (35):
- hsa-miR-99b-3p
- hsa-miR-130b-3p
- hsa-miR-181a-5p
- hsa-miR-149-5p
- hsa-miR-101-3p
- hsa-miR-1-3p
- hsa-miR-215-5p
- hsa-miR-877-5p
- hsa-miR-106b-5p
- hsa-miR-155-5p
- hsa-miR-24-3p
- hsa-miR-21-5p
- hsa-miR-15a-5p
- hsa-miR-212-3p
- hsa-miR-16-5p
- hsa-miR-186-5p
- hsa-miR-26a-5p
- hsa-miR-183-5p
- hsa-miR-484
- hsa-miR-877-3p
- hsa-miR-93-5p
- hsa-miR-146a-5p
- hsa-miR-1226-3p
- hsa-let-7b-5p
- hsa-miR-128-3p
- hsa-miR-1914-3p
- hsa-miR-335-5p
- hsa-miR-615-3p
- hsa-miR-96-5p
- hsa-miR-98-5p
- hsa-miR-19b-3p
- hsa-miR-744-5p
- hsa-miR-192-5p
- hsa-miR-221-3p
- hsa-miR-193b-3p
